Organism: Mus musculus
Source: miEAA, GO Annotations indirect mature

microRNAs (30):
mmu-miR-103-3p mmu-miR-105 mmu-miR-107-3p mmu-miR-140-5p mmu-miR-150-5p mmu-miR-15a-5p mmu-miR-15b-5p mmu-miR-16-5p mmu-miR-1906 mmu-miR-1907 mmu-miR-195a-5p mmu-miR-1971 mmu-miR-1981-5p mmu-miR-214-3p mmu-miR-291a-3p mmu-miR-294-3p mmu-miR-295-3p mmu-miR-302a-3p mmu-miR-302b-3p mmu-miR-302d-3p mmu-miR-30e-5p mmu-miR-3110-5p mmu-miR-322-5p mmu-miR-340-5p mmu-miR-425-5p
mmu-miR-497a-5p mmu-miR-5125 mmu-miR-5127 mmu-miR-761 mmu-miR-764-5p

microRNA set: stress granule disassembly (GO:0035617)
